Organism: Drosophila melanogaster
Source: Alliance of Genome Resources disease annotations
Evidence codes: IEA electronic annotation

Associated genes (1):
- PNPase (Polynucleotide phosphorylase): implicated via orthology, IEA based on PNPT1 (Hsa)

Disease: autosomal recessive nonsyndromic deafness 70
An autosomal recessive nonsyndromic deafness that has material basis in mutation in the PNPT1 gene on chromosome 2p16.
Identifier: DOID:0110521
Synonyms: autosomal recessive deafness 70; autosomal recessive deafness 70, with or without adult-onset neurodegeneration; AUTOSOMAL RECESSIVE NONSYNDROMIC HEARING LOSS 70; DFNB70
Parent terms: is a autosomal recessive nonsyndromic deafness
